# BMS1

Organism: Homo sapiens
Source: Harmonizome dataset Hub Proteins Protein-Protein Interactions
Set type: hub protein
Association: protein-hub protein associations from aggregated protein-protein interaction data
Measurement: association by data aggregation

BMS1 ribosome biogenesis factor. This gene likely encodes a ribosome assembly protein. A similar protein in yeast functions in 35S-rRNA processing, which includes a series of cleavage steps critical for formation of 40S ribosomes. Related pseudogenes exist on chromosomes 2, 9, 10, 15, 16, and 22.[provided by RefSeq, Mar 2009] (NCBI Entrez Gene Database, 9790)

Genes (71):
UTP20, UTP6, RPS13, PNO1, RGP1, DIAPH3, RSL1D1, EIF1, SPSB1, PWP2, UTP4, USP42, CCL14, RPS17P3, KRR1, RRP9, IMP4, RPS7, CCNB2, NOB1, RPL30, RPS20, TBL3, PDCD11, RPS3,
SLC1A2, RCL1, ESF1, EMG1, DHX15, WDR46, DDX52, RPS17P2, UTP18, NABP1, NOP58, NOP14, WDR36, POLR2L, MBD5, NSMCE3, NOP56, AATF, BYSL, UTP15, DIP2A, DCPS, MPHOSPH10, NOL6, EMC8,
RPL27A, TRIM24, KRI1, NOP2, RPL36A, RRP12, RIC1, EIF3A, TSR1, FAF1, GBP2, EIF3B, RIOK2, RPS5, IMP3, PFAS, HEATR1, TXNL4A, LTV1, RO60, DKC1

Link: http://www.ncbi.nlm.nih.gov/gene/9790
